Organism: Danio rerio
Source: Alliance of Genome Resources disease annotations
Evidence codes: IEA electronic annotation

Associated genes (2):
- krt18a.2 (keratin 18a, tandem duplicate 2): implicated via orthology, IEA based on KRT10 (Hsa)
- lmnl3 (lamin L3): implicated via orthology, IEA based on KRT10 (Hsa)

Disease: epidermolytic hyperkeratosis 2A
An epidermolytic hyperkeratosis that is characterized by blistering, keratoderma, and erythroderma that has material basis in heterozygous or homozygous mutation in the keratin-10 gene on chromosome 17q21.
Identifier: DOID:0061223
Synonyms: EHK2A; epidermolytic hyperkeratosis 2A, autosomal dominant
Parent terms: is a autosomal dominant disease; is a epidermolytic hyperkeratosis 2
